microRNA set: methionine-tRNA ligase activity (GO:0004825)
Species: Homo sapiens
Database: miEAA, GO Annotations indirect mature

microRNAs (38):
hsa-let-7a-5p, hsa-let-7b-5p, hsa-let-7c-5p, hsa-let-7d-5p, hsa-let-7e-5p, hsa-let-7f-5p, hsa-let-7g-5p, hsa-let-7i-5p, hsa-miR-10a-5p, hsa-miR-1252-5p, hsa-miR-149-5p, hsa-miR-16-5p, hsa-miR-185-5p, hsa-miR-193b-3p, hsa-miR-196a-5p, hsa-miR-196b-5p, hsa-miR-222-3p, hsa-miR-296-3p, hsa-miR-3173-3p, hsa-miR-3202, hsa-miR-339-5p, hsa-miR-3612, hsa-miR-4458, hsa-miR-4500, hsa-miR-4533,
hsa-miR-4691-3p, hsa-miR-4695-5p, hsa-miR-484, hsa-miR-505-5p, hsa-miR-541-5p, hsa-miR-5582-5p, hsa-miR-6079, hsa-miR-615-3p, hsa-miR-650, hsa-miR-6740-5p, hsa-miR-6891-5p, hsa-miR-92a-3p, hsa-miR-98-5p
